microRNA set: NONMMUG011613
Species: Mus musculus
Database: miEAA, NPInter mature

microRNAs (7):
- mmu-miR-495-3p
- mmu-miR-542-3p
- mmu-miR-1192
- mmu-miR-1907
- mmu-miR-6342
- mmu-miR-6353
- mmu-miR-802-5p
